# NON RARE IN EUROPE: Primary ovarian failure ORPHA:619

Organism: Homo sapiens
Source: Enrichr library Orphanet Augmented 2021
Set type: genes associated with a disease
Resource: http://www.orphadata.org/

Genes (121):
ACVR2B, ALMS1, ANAPC1, ANKRD18B, ANKRD26, ARHGAP11B, ARID2, ATAD5, BDP1, BMP15, BPTF, BRCA1, BRIP1, CASP8AP2, CCAR1, CCDC138, CCDC14, CCDC150, CCDC171, CENPF, CEP128, CEP152, CEP290, CEP295, CEP43,
CEP83, CKAP5, CPAP, CSPP1, DIAPH2, DMC1, DNA2, DNAH14, DOCK7, DPY19L2P1, EIF4ENIF1, ERCC6, FAM161A, FANCM, FER, FIGLA, FIRRM, FMR1, FOXL2, FSHR, FUBP1, GDF9, GOLGA6L9, GSTCD, HACE1,
HELLS, HFM1, HNRNPU, IFT81, INHA, KIAA1549, KIF14, KNTC1, LHCGR, LIN28B, MCM8, MGA, MMS22L, MPHOSPH9, MSH5, MSH6, MTBP, MTR, NASP, NF1, NOBOX, NR5A1, NSD2, NUP155, PAXIP1,
PGRMC1, PHF6, PMS1, POF1B, POLA1, POLQ, PRKDC, PRTG, PSIP1, QSER1, RAD50, RBM28, RFC1, RIF1, RPGRIP1L, SANBR, SHPRH, SMC6, STAG3, STIL, STXBP4, SYCE1, TBC1D32, TCERG1, TET1,
TEX15, TEX9, TICRR, TMEM67, TRIM24, TTLL5, U2SURP, UBAP2, USP37, VPS13A, WRN, XRCC2, ZC3H14, ZGRF1, ZMYM4, ZNF280C, ZNF326, ZNF519, ZNF678, ZNF714, ZRANB3
